IRF6 (interferon regulatory factor 6)
Homo sapiens, TFLink, small- and large-scale evidence

Targets (2):
- CDKN2A (cyclin dependent kinase inhibitor 2A)
- NR1H4 (nuclear receptor subfamily 1 group H member 4)
